# hyperandrogenism

Organism: Caenorhabditis elegans
Source: Alliance of Genome Resources disease annotations
Evidence codes: IEA electronic annotation

A condition caused by the excessive secretion of ANDROGENS from the ADRENAL CORTEX; the OVARIES; or the TESTES. The clinical significance in males is negligible. In women, the common manifestations are HIRSUTISM and VIRILISM as seen in patients with POLYCYSTIC OVARY SYNDROME and ADRENOCORTICAL HYPERFUNCTION.

Associated genes (1):
- sex-1 (Steroid hormone receptor family member cnr14): marker via orthology, IEA based on Pparg (Rno)

Further genes annotated to more specific terms (1):
cwn-1

Identifier: DOID:11613
Synonyms: hyperandrogenization syndrome
Parent terms: is a disorder of sexual development; is a Adrenogenital Syndrome; is a 46, XX Disorders of Sex Development
Child terms with annotated genes: Mullerian aplasia and hyperandrogenism (1)
